GO term: 2-oxoglutarate-dependent tRNA 5-methylcytidine formyltransferase activity
Species: Bos taurus
Database: Gene Ontology annotations
Description: Catalysis of the reaction: 5-methylcytidine(34) in mitochondrial tRNA(Met) + 2 2-oxoglutarate + 2 O2 = 5-formylcytidine(34) in mitochondrial tRNA(Met) + 2 succinate + 2 CO2 + H2O.
Identifier: GO:0160290
Parent terms: is a 2-oxoglutarate-dependent dioxygenase activity; is a catalytic activity, acting on a tRNA
Aspect: molecular function
Evidence codes: IEA electronic annotation

Genes annotated directly (1):
- ALKBH1 (alkB homolog 1, histone H2A dioxygenase): enables, IEA
